# small ribosomal subunit

Organism: Mus musculus
Source: Gene Ontology annotations
Aspect: cellular component
Evidence codes: IBA biological aspect of ancestor; IDA direct assay; IEA electronic annotation; ISA sequence alignment; ISO sequence orthology; ISS sequence or structural similarity

The smaller of the two subunits of a ribosome.

Genes annotated directly (11):
- Rack1 (receptor for activated C kinase 1): part of, IDA PMID:36517592; ISO; IEA
- Rps3a1 (ribosomal protein S3A1): part of, ISO
- Npm1 (nucleophosmin 1): part of, IDA PMID:18809582
- Rps6 (ribosomal protein S6): part of, ISO
- Rpsa (ribosomal protein SA): part of, IDA PMID:2146686; IEA
- Rps23 (ribosomal protein S23): part of, IEA; ISO
- Rps4x (ribosomal protein S4, X-linked): part of, IEA; ISA PMID:8139551
- Rps19 (ribosomal protein S19): part of, ISO
- Rps16 (ribosomal protein S16): part of, ISS
- Rps24 (ribosomal protein S24): part of, ISS; ISO
- Rps18 (ribosomal protein S18): part of, IBA

Genes annotated directly: part of, IEA (9):
Dap3 Rps9 Mrps12 Rps5 Rps2 Rps3 Rps15 Rps20 Mrps2

Further genes annotated to more specific terms (51):
- Aurkaip1 (aurora kinase A interacting protein 1)
- Chchd1 (coiled-coil-helix-coiled-coil-helix domain containing 1)
- Ddx3x (DEAD box helicase 3, X-linked)
- Dhx29 (DExH-box helicase 29)
- Fau (FAU ubiquitin like and ribosomal protein S30 fusion)
- Larp4 (La ribonucleoprotein 4)
- Mrpl42 (mitochondrial ribosomal protein L42)
- Mrps10 (mitochondrial ribosomal protein S10)
- Mrps11 (mitochondrial ribosomal protein S11)
- Mrps14 (mitochondrial ribosomal protein S14)
- Mrps15 (mitochondrial ribosomal protein S15)
- Mrps16 (mitochondrial ribosomal protein S16)
- Mrps17 (mitochondrial ribosomal protein S17)
- Mrps18a (mitochondrial ribosomal protein S18A)
- Mrps18b (mitochondrial ribosomal protein S18B)
- Mrps18c (mitochondrial ribosomal protein S18C)
- Mrps21 (mitochondrial ribosomal protein S21)
- Mrps22 (mitochondrial ribosomal protein S22)
- Mrps23 (mitochondrial ribosomal protein S23)
- Mrps24 (mitochondrial ribosomal protein S24)
- Mrps25 (mitochondrial ribosomal protein S25)
- Mrps26 (mitochondrial ribosomal protein S26)
- Mrps27 (mitochondrial ribosomal protein S27)
- Mrps28 (mitochondrial ribosomal protein S28)
- Mrps31 (mitochondrial ribosomal protein S31)
- Mrps33 (mitochondrial ribosomal protein S33)
- Mrps34 (mitochondrial ribosomal protein S34)
- Mrps35 (mitochondrial ribosomal protein S35)
- Mrps5 (mitochondrial ribosomal protein S5)
- Mrps6 (mitochondrial ribosomal protein S6)
- Mrps7 (mitchondrial ribosomal protein S7)
- Mrps9 (mitochondrial ribosomal protein S9)
- mt-Rnr1 (12S rRNA, mitochondrial)
- Ptcd3 (pentatricopeptide repeat domain 3)
- Rps10 (ribosomal protein S10)
- Rps11 (ribosomal protein S11)
- Rps12 (ribosomal protein S12)
- Rps13 (ribosomal protein S13)
- Rps14 (ribosomal protein S14)
- Rps15a (ribosomal protein S15A)
- Rps17 (ribosomal protein S17)
- Rps21 (ribosomal protein S21)
- Rps25 (ribosomal protein S25)
- Rps26 (ribosomal protein S26)
- Rps27 (ribosomal protein S27)
- Rps27a (ribosomal protein S27A)
- Rps27l (ribosomal protein S27-like)
- Rps28 (ribosomal protein S28)
- Rps29 (ribosomal protein S29)
- Rps7 (ribosomal protein S7)
- Rps8 (ribosomal protein S8)

Identifier: GO:0015935
Synonyms: ribosomal small subunit
Parent terms: is a ribosomal subunit
Child terms with annotated genes: organellar small ribosomal subunit (33); cytosolic small ribosomal subunit (36)
